# congenital myopathy 21

Organism: Saccharomyces cerevisiae S288C
Source: Alliance of Genome Resources disease annotations
Evidence codes: IEA electronic annotation; ISS sequence or structural similarity

A congenital myopathy that is characterized by diaphragmatic weakness and spinal rigidity and that has material basis in homozygous mutation in the DNAJB4 gene on chromosome 1p31.

Associated genes (1):
- SIS1 (type II HSP40 co-chaperone SIS1): implicated via orthology, IEA based on DNAJB4 (Hsa) | implicated, ISS based on DNAJB4 (Hsa) PMID:36264506

Identifier: DOID:0081353
Synonyms: CMYO21; CMYP21; congenital myopathy 21 with early respiratory failure
Parent terms: is a autosomal recessive disease; is a congenital myopathy; is a respiratory failure
